Organism: Rattus norvegicus
Source: Alliance of Genome Resources disease annotations
Evidence codes: IEA electronic annotation

Associated genes (1):
- Tmem132e (transmembrane protein 132E): implicated via orthology, IEA based on TMEM132E (Hsa)

Disease: autosomal recessive nonsyndromic deafness 99
An autosomal recessive nonsyndromic deafness characterized by prelingual, severe to profound sensorineural hearing loss without vestibular dysfunction that has material basis in homozygous or compound heterozygous mutation in the TMEM132E gene on chromosome 17q12.
Identifier: DOID:0111634
Synonyms: autosomal recessive deafness 99; DFNB99; HEARING LOSS, AUTOSOMAL RECESSIVE 99
Parent terms: is a autosomal recessive nonsyndromic deafness
